# positive regulation of TOR signaling (GO:0032008)

Organism: Caenorhabditis elegans
Source: WormEnrichr library GO Biological Process AutoRIF Predicted zscore
Set type: genes predicted for the term from their co-expression with genes already linked to it

Genes (200):
aakg-1, abt-2, ace-2, afd-1, agef-1, akap-1, B0546.3, bris-1, C24A8.6, C34F6.10, C44H9.5, camt-1, cbp-1, cdap-2, cdh-1, cebp-1, ced-1, ceh-18, cmtr-1, crim-1, cst-2, daf-8, dapk-1, dip-2, dlk-1,
dnbp-1, drh-2, dys-1, eat-6, egl-10, egl-19, egl-4, egl-44, egl-8, ego-2, epg-5, F07C6.4, F26F12.3, F28C1.3, F39C12.1, F46G10.2, F55F10.1, F55H12.3, F59E12.16, F59E12.6, fhip-1, fln-2, fnip-2, frl-1, frm-1,
frm-7, gap-1, gbf-1, gck-4, gcy-28, gei-1, gon-1, gon-2, hda-4, hecd-1, hgap-2, hif-1, hipr-1, hir-1, hpo-11, hum-1, ifo-1, jac-1, jph-1, K02F3.2, K05F1.6, K10C3.4, kcc-2, ketn-1, klf-1,
klp-4, kpc-1, larp-1, let-23, let-526, let-765, let-805, lin-14, lin-59, lpr-2, lrp-2, lst-6, M02E1.1, M03C11.3, mca-3, mdt-15, mgl-2, mig-38, mnk-1, mpz-1, mrck-1, mrp-2, mtm-10, ncr-1, ncx-2,
nep-2, nhl-2, nhr-119, nhr-5, nhr-88, nhx-4, nkb-1, nog-1, nxf-1, olrn-1, pac-1, pad-1, par-1, pde-2, pes-7, pezo-1, phkb-1, phkg-1, pis-1, pitp-1, pkc-1, plc-1, pld-1, plx-1, pod-2,
pqn-87, ptp-3, R04E5.8, rabx-5, rbc-1, rbc-2, rhgf-3, rle-1, rme-8, rpm-1, rskn-2, sax-7, sca-1, scpr-1, scyl-1, sel-2, set-16, shn-1, slo-1, sma-10, sma-9, smg-1, snf-6, snx-13, spc-1,
ssl-1, sup-37, T23F2.2, tank-1, tat-2, tat-5, tax-6, tbc-14, ten-1, tftc-1, tpa-1, tps-1, ttc-7, tub-2, ubc-8, unc-103, unc-116, unc-13, unc-16, unc-33, unc-34, unc-44, unc-53, unc-68, unc-70,
unc-73, unc-82, unc-83, unc-89, unk-1, vab-10, vhp-1, vps-50, W06H8.6, W09D10.4, wdfy-3, wdr-62, xrn-1, Y17G7B.21, Y32H12A.8, Y39A1A.22, Y50D7A.8, Y70G10A.3, Y71G10AR.4, Y92H12A.5, ZC190.4, zfh-2, zfp-1, zoo-1, ztf-17
